# hsa-miR-3139

Organism: Homo sapiens
Source: Harmonizome dataset TargetScan Predicted Conserved microRNA Targets
Set type: microRNA
Association: target gene-microRNA associations predicted using conserved miRNA seed sequences
Measurement: association by computational motif search

Genes (207):
AS3MT, SLC44A5, GARRE1, HOXB3, GPM6A, RPRD1A, NFE2L2, RNF150, WIPF2, EN2, SLC37A4, CFAP97, RHO, FOXJ3, RAP1B, SEMA4C, INTS7, MCM9, RBBP5, SSRP1, CHL1, DSEL, CANT1, OSBPL10, SRSF6,
SETDB1, SLC39A14, TAGAP, TMEM200B, MOSMO, SLC13A3, POU6F1, AMIGO1, PSAP, KPNA4, SCAF4, FBXO40, DCAF10, TMEM167B, FAM217B, MARCHF9, ALG9, YWHAZ, DNAJA4, TXNL1, TEX261, RCVRN, SMAD3, HTRA2, MTCP1,
RAB8B, SLC31A1, PRUNE2, TMEM92, LDLRAD3, ANKRD52, ITGB8, MTSS1, DKK3, SRPRB, GLG1, CFAP263, SLAMF6, PSMA5, CNTFR, CYTH2, DCUN1D5, ETF1, TNS3, CCNL2, NNAT, TTC39A, GNG12, HEPH, EYA3,
DDTL, TMEM260, LURAP1L, NRAS, MPL, MARCHF5, PFKM, RARG, PARVA, DNAJC18, ATPAF1, SRSF1, STK4, ADGRL1, NLGN2, RAB14, CAPN6, KIF6, SMARCC2, HS2ST1, HNRNPC, IMPDH1, RGS16, NANOS1, TLN2,
CREB1, EFR3B, BCAM, NTM, CDKN1A, PIANP, CRIM1, RORA, BSN, SMAD4, PLPPR5, CSNK1G1, LYPD3, DRAM1, JAK1, N4BP1, CASP2, EFNB3, OTUB1, ZBED4, EPDR1, ARAF, ZC3H11A, ZC3H7B, TRNP1,
IQSEC2, GAPVD1, STK24, GON4L, THTPA, NAA60, CRACD, POM121C, RPGRIP1L, ARK2C, DCC, PPP1R18, VAT1L, POM121, GSK3B, PPIE, DUSP4, TTBK1, SHANK2, NOL4L, SEMA7A, PSMF1, SBNO1, PPP2R3A, ERF,
SYT11, SF3A1, SORT1, PITPNM3, CSF1, FAM135B, ATXN1, VAMP2, PRTG, E2F6, GPR88, DYSF, TRPS1, PTPRF, SLC7A14, FOXN3, CBL, CDC42SE1, CCND3, CCDC6, SDC1, SHANK3, MASP1, SENP1, PDZD4,
TRIM67, GRIP2, SPRY3, CHTF8, MDGA1, CBX5, QKI, STRN, MTMR3, PAFAH1B2, KCNH1, FRMPD4, IFFO2, BRD3, AMOTL2, FOXO3, NXF1, MAP3K13, LUZP1, NOS1, AAK1, SSH2, SZRD1, SRRM4, IGF2BP1,
MAP3K3, ITPKB, ANK1, KCNN3, TMEM132B, RFT1, LIF

Link: http://www.targetscan.org/cgi-bin/targetscan/vert_70/targetscan.cgi?mirg=hsa-miR-3139
